# Meier-Gorlin syndrome 9

Organism: Homo sapiens
Source: Alliance of Genome Resources disease annotations
Evidence codes: IAGP association of genotype and phenotype

A Meier-Gorlin syndrome that is characterized by short stature, microtia, and patellar hypoplasia or absence and that has material basis in homozygous or compound heterozygous mutation in the GINS3 gene on chromosome 16q21.

Associated genes (1):
- GINS3 (GINS complex subunit 3): implicated, IAGP

Identifier: DOID:0051069
Synonyms: MGORS9
Parent terms: is a autosomal recessive disease; is a Meier-Gorlin syndrome
